NHP6B
Saccharomyces cerevisiae, YeastEnrichr library PPI Hubs BioGRID 2018

Set type: interaction partners of the named gene

Genes (61):
- HHF1 (histone H4)
- RPA135 (DNA-directed RNA polymerase I core subunit RPA135)
- RVB2 (RuvB family ATP-dependent DNA helicase reptin)
- TFA2 (transcription factor TFIIE subunit TFA2)
- TFC7 (transcription factor TFIIIC subunit TFC7)
- IOC3 (Ioc3p)
- HTA1 (histone H2A)
- TFG2 (transcription factor IIF subunit TFG2)
- RNR2 (ribonucleotide-diphosphate reductase subunit RNR2)
- TFB4 (TFIIH/NER complex subunit TFB4)
- CBF1 (Cbf1p)
- TFA1 (transcription factor TFIIE subunit TFA1)
- HTA2 (histone H2A)
- MSS4 (1-phosphatidylinositol-4-phosphate 5-kinase)
- CMR1 (Cmr1p)
- HHF2 (histone H4)
- PGD1 (Pgd1p)
- SWI3 (Swi3p)
- MOT1 (DNA-binding ATPase)
- RTT107 (Rtt107p)
- HHT2 (histone H3)
- ULP1 (SUMO protease ULP1)
- RAP1 (DNA-binding transcription factor RAP1)
- RPC34 (DNA-directed RNA polymerase III subunit C34)
- HHT1 (histone H3)
- DHH1 (DExD/H-box ATP-dependent RNA helicase DHH1)
- HTB2 (histone H2B)
- ISW2 (DNA translocase)
- SLF1 (Slf1p)
- HHO1 (histone H1)
- TUF1 (translation elongation factor Tu)
- SRP14 (RNA-binding signal recognition particle subunit SRP14)
- RPO26 (DNA-directed RNA polymerase core subunit RPO26)
- DDC1 (Ddc1p)
- SRB5 (Srb5p)
- STO1 (Sto1p)
- TOM1 (E3 ubiquitin-protein ligase TOM1)
- TFB1 (TFIIH/NER complex subunit TFB1)
- HTB1 (histone H2B)
- RPB3 (DNA-directed RNA polymerase II core subunit RPB3)
- RSC58 (Rsc58p)
- ITC1 (Itc1p)
- ISW1 (chromatin-remodeling ATPase ISW1)
- NHP6A (high-mobility group nucleosome-binding protein)
- RFA1 (replication factor A subunit protein RFA1)
- DSN1 (MIND complex subunit DSN1)
- TUP1 (chromatin-silencing transcriptional regulator TUP1)
- RPB4 (DNA-directed RNA polymerase II subunit RPB4)
- VPS1 (dynamin-like GTPase VPS1)
- HPA2 (histone acetyltransferase)
- ORC1 (origin recognition complex subunit 1)
- SPT5 (transcription elongation factor SPT5)
- TAF1 (histone acetyltransferase)
- MLP1 (Mlp1p)
- PDE2 (3',5'-cyclic-nucleotide phosphodiesterase PDE2)
- RSC8 (Rsc8p)
- GAL4 (galactose-responsive transcription factor GAL4)
- STH1 (RSC chromatin remodeling complex ATPase subunit STH1)
- SFH1 (Sfh1p)
- NAB2 (mRNA-binding protein NAB2)
- RPO31 (DNA-directed RNA polymerase III core subunit RPO31)
